Mitochondrial citrate transporter (SLC25A1)
Therapeutic Target Database, literature-reported target

Gene: SLC25A1
Synonyms: Tricarboxylate transport protein, mitochondrial; Tricarboxylate carrier protein; Solute carrier family 25 member 1; SLC20A3; Citrate transport protein; CTP
Function: Citrate transporter that mediates the exchange of mitochondrial citrate for cytosolic malate. Also able to mediate the exchange of citrate for isocitrate, phosphoenolpyruvate, cis- but not trans-aconitate and to a lesser extend maleate and succinate. Important for the bioenergetics of hepatic cells as it provides a carbon source for fatty acid and sterol biosyntheses, and NAD(+) for the glycolytic pathway. Required for proper neuromuscular junction formation (Probable).

Drugs by highest clinical status
Investigative: 1,2,3-benzenetricarboxylic acid (inhibitor)
